Organism: Homo sapiens
Source: Harmonizome dataset DISEASES Text-mining Gene-Disease Association Evidence Scores
Set type: disease
Association: gene-disease associations from automated text-mining of biomedical literature
Measurement: association by text-mining

Genes (221):
MSLN, CALB2, TYMS, SPP1, KAZALD1, GART, FPGS, CDC50B, BIRC5, KRT5, SMUG1, CCAR1, DDX39A, WT1, PTGER4, EGFR, ERCC1, AKT1, COBLL1, MYL6B, MAPK13, ANKRD11, DHFR, SLC7A14, SULF1,
MIR1273D, BCL2L1, TP53, MARS1, TUSC2, NF2, ILK, CD86, CAPS, PDPN, MTOR, SEMA6D, CASP3, ALDH1A3, CDKN2A, SP1, THBD, TRIP6, CD34, MYO18B, EEF1B2, CLNS1A, NFRKB, TAP1, IL2,
VEGFA, OXA1L, BAX, PUF60, PDYN, TM4SF1, ASS1, PDGFRB, PPP1R15A, AGGF1, SLC5A7, TENM2, XAF1, CLDN15, TOP2A, TNIP1, GOLIM4, RASSF1, PISD, DVL1, PTEN, NDC80, CD274, KAT7, TNS1,
ITLN1, SLC2A1, EIF4A2, INCENP, RARRES1, IL4R, WAC, MANEA, EIF4EBP1, FUT4, RTN4R, PEA15, MAL2, ACTG2, BIRC7, NME1, XIAP, MCAM, BAP1, SLC46A1, ESR2, SMO, PLXNA1, ZIC1, CDKN1B,
TNFSF10, EFNB2, MAD2L1P1, BST1, SOCS1, SEMA3C, ACTR1A, CASP8, DVL3, CCNB1, BIRC3, SDC1, EEF1A1, MCM2, MAD2L1, EMX2, HAPLN1, FGFR1, PLEKHG5, IL32, TPM4, ABCG2, CAV1, MAPK3, CCND1,
NME1-NME2, CDKN1A, NFKB1, ALDH1A2, MIR145, DNMT3B, CUL4A, CMA1, EFEMP2, GLI1, FGF2, LPAR2, DPP10, RASSF5, CD44, HAT1, KDR, DCSTAMP, CDKN2B, NME2, TICAM2, MCM7, NT5C2, FUT2, EPHA2,
CASP9, NRP2, ARHGDIA, FNDC3A, MYL3, USP9X, STAT3, NKX2-1, NDUFS7, MMP14, GSTA2, GSTA4, RAB1A, IGFBP4, BIRC2, PDPK1, SFRP1, HHIP, SSTR4, RAD21, CHRNA4, ZEB1, TPBG, CDH1, TXN,
LGALS3, VEGFC, PLCH2, RAD23B, HGF, MTHFD1, HRK, SLC7A5, HDAC9, TNNT1, POSTN, IFITM1, FOXP3, SHANK3, CD1D, MIR214, KEL, MIR192, ALDOA, SLC16A4, KRT7, NKX6-2, ENO2, ASAH1, CRP,
INVS, IRF6, SLC16A3, PTPN1, C19orf48P, SFRP5, CSF1R, MAPKAPK2, DIABLO, GABARAP, GGH, FXYD1, INTS11, CD46, SRC, SOD2, SPHK2, ITGA3, EPCAM, CD68, PTPRC

Gene set: pleural cancer
A connective tissue cancer that located_in the pleura. (Human Disease Ontology, DOID_5158)
